Set: Pyruvate dehydrogenase phosphatase deficiency
Species: Homo sapiens
Database: Enrichr library Rare Diseases AutoRIF ARCHS4 Predictions
Set type: genes associated with a disease
Resource: https://amp.pharm.mssm.edu/geneshot/

Genes (200):
TYMP, DNASE1L1, NFKB2, TFEB, GPR84, KLF13, NOP9, FURIN, ITGAX, TLR2, TLR8, TNFAIP2, ARAP1, NCF2, ARHGEF2, CCR1, PPTC7, ANXA11, OGFR, APH1A, STX11, PIM3, FOXO4, LITAF, RILP,
CREG1, WDR81, SH3BP1, RPS6KA1, HCK, ZNF865, ICAM1, LILRB4, ARHGEF11, HK3, MYO9B, TICAM1, PNPLA6, PGM1, ANAPC2, PHRF1, CYBB, RAPGEF1, EMILIN2, TRAPPC14, THEMIS2, RAB20, MARK2, TMEM164, ZC3H12A,
CH507-9B2.1, NADK, GRAMD4, AP5B1, PNPLA2, TLN1, LILRB2, BCL3, SIRPA, CTSS, CCRL2, C5AR1, LILRB3, GAA, SBNO2, GAK, GNB2, ACP5, CD14, DNM2, TMEM127, WDTC1, CTDSP1, GM2A, IL6R,
GRINA, MFN2, CLUH, B4GALT5, MAPKAPK2, CEBPB, IFNGR2, ABCD1, OGDH, CTSB, SRXN1, FLII, PIK3R5, GNS, ISY1-RAB43, ILRUN, PICALM, RAB5C, MMP19, ACSS2, ARRB2, PPIF, CYP27A1, TOM1, APOBR,
ESRRA, OSCAR, EHD1, PRKCD, USP19, PSAP, IGF2R, ZNF592, METRNL, KCNQ1, SPI1, ELF4, ACO2, PLEKHO2, TRIM25, NPL, ZDHHC5, STAT6, GRN, GMIP, MOB3C, CTSH, AQP9, CTSD, STXBP2,
SQOR, RELB, TCIRG1, POR, FBRS, IFI30, TNIP1, AMPD3, CHMP4B, PLAUR, MAP2K3, SDF4, G0S2, LHFPL2, TRIP10, FLVCR2, FOSL2, TNFRSF1B, RNF19B, SLC15A3, TPCN1, GRK2, LYN, TNFRSF14, ARHGAP31,
PILRA, PACSIN2, FCGRT, NINJ1, WI2-1896O14.1, ASAH1, CD163, VASP, ACSL1, CD4, RAB35, PFKFB3, STK40, NFE2L1, SIGLEC9, MAN2B1, SIGLEC1, SLC43A2, PPP6R1, MGAT1, MKNK2, ACADVL, DLST, TMEM63B, RXRA,
PLEKHM2, FHOD1, TFE3, LDHD, ELL, NR1H3, UNC93B1, ZNF710, TMBIM1, CSF2RB, USP12, CHST15, PRKACA, SLC6A6, N4BP1, EHBP1L1, UPF1, KHNYN, CTSZ, LAMP1, USF2, EFHD2, VPS37C, NUCB1, SEPTIN9
